Organism: Homo sapiens
Source: miEAA, NPInter precursor

microRNAs (2):
hsa-mir-98, hsa-mir-210

microRNA set: NONHSAG041054
